# Hey-A8

Organism: Homo sapiens
Source: Enrichr library DepMap CRISPR GeneDependency CellLines 2023
Set type: genes whose CRISPR knockout reduces the fitness of a cancer cell line
Resource: https://depmap.org/

Genes (383):
AAAS, ACACA, ACSL3, ACVR1B, ADAM11, ADAT2, ADAT3, ADRM1, AHCYL1, AKIP1, AKIRIN1, ALDOC, AMY2A, ANKRD17, ANKRD49, ANKRD65, AP3B1, AQP7, ARHGEF7, ARID2, ARL10, ARMC6, ARPC2, ATAD5, ATMIN,
ATP2B1, ATP6V0E1, ATXN10, BAP1, BBLN, BCAP31, BCAR1, BET1, BLM, BLTP2, BRAF, BRD2, BRD7, BRIP1, C17orf58, C18ORF21, C1D, C9orf78, CA5A, CACNB3, CAD, CADM4, CAND1, CCDC137, CCDC144A,
CCDC6, CCDC74B, CCNC, CD2BP2, CDIN1, CDK6, CDS2, CENPO, CENPP, CEPT1, CHCHD3, CHD1, CHP1, CHTF8, CHTOP, CIP2A, CIRSR, CMIP, CNN2, CNOT9, COASY, COP1, COXFA4, CRK, CTAGE9,
CTRB2, CUL2, CWC25, CXXC1, CYB5B, CYP2A13, DCPS, DDA1, DERL1, DHODH, DHRS13, DHX29, DICER1, DNAAF5, DNLZ, DOCK7, DPH1, DPH2, DPH6, DPY30, DSCC1, DUXA, DYNC1LI1, DYNLT1, E2F3,
EEFSEC, EGLN2, EGR2, EHMT2, EIF5B, ELAVL1, ELF2, ELMO2, ELOF1, EMC1, EMC2, EMC4, EMC6, ENO1, ERCC6L, ESCO2, ETS1, EXOC4, FAAP100, FAAP24, FAM222B, FANCA, FANCD2, FANCI, FANCL,
FASN, FERMT2, FITM2, FLII, FOSL1, FOXM1, FOXO3, FPGS, FRG2C, FZR1, G6PD, GALP, GCN1, GOLGA6L6, GOLGA8R, GPATCH1, GPI, GSDMA, GZMH, HAPLN2, HAPSTR1, HCN2, HEMK2, HLA-C, HSD17B12,
HSF1, HSPA14, HUS1, ICE2, ICMT, IDH3A, IFITM2, IMMT, IMPDH2, INTS14, INTS15, IPO5, ITGAV, ITGB5, JAZF1, JUN, KCND3, KCTD10, KDM8, KIAA2013, KLF10, KLF16, KLF7, KNTC1, KRAS,
KRTAP10-9, KRTAP4-3, KRTAP5-3, LAMTOR4, LGALS9, LGALS9B, LIG1, LIN37, LMNA, MAPK1, MAPRE1, MBTPS2, MCTS1, MDM2, MDM4, MED10, MED24, METTL1, METTL15, MIOS, MIX23, MLX, MMGT1, MORC2, MPHOSPH8,
MPRIP, MRE11, MSL1, MSL3, MT1G, MT2A, MTF1, MTHFD1, MYBL2, MYSM1, NAA35, NACA2, NASP, NCOA4, NDE1, NISCH, NME2, NR2C2AP, NSMCE1, NSRP1, NUP35, NUTM2A, NXT1, OLFML3, OR1E2,
OR4K1, ORC3, OXSM, PAK2, PARN, PARS2, PAX8, PBX2, PCNX3, PDCD5, PDCD6, PDCL, PDCL3, PDS5A, PDS5B, PFAS, PFDN4, PGLS, PHF12, PHF23, PIGH, PITRM1, PLA2G12A, PLEKHM1, PMM2,
POC1B, POLE3, POLE4, POLR1G, POLR2M, POT1, PPA2, PPP1CC, PPP6C, PRB2, PRDM10, PRDX1, PROCA1, PRUNE1, PSME3, PSMF1, PSMG1, PTBP1, PTK2, PTPN1, PUM3, RAB18, RAF1, RBBP7, RBIS,
RBSN, RCOR1, RELA, RFC1, RFWD3, RHOA, RHPN1, RMI2, RNASEH2A, RNASEH2C, RPIA, RPP25L, RPRD1B, RRAGA, RRAGC, RTN3, RTRAF, RTTN, SCG5, SCYL1, SEPSECS, SEPTIN2, SERF2, SETD2, SETDB1,
SEZ6, SFTA2, SHMT1, SINHCAF, SLC22A25, SLC25A1, SLC2A1, SLC3A2, SLC4A7, SLC7A1, SLX9, SMARCA4, SOWAHC, SP1, SPAG5, SPRING1, SPTSSA, SREBF1, SSBP3, STEEP1, STRIP1, SYNCRIP, TACC3, TAF1D, TBC1D20,
TBC1D28, TEAD4, TEN1, TIMM17A, TIPARP, TKT, TLCD1, TLN1, TMEM69, TMSB10, TNNT2, TNPO1, TOR2A, TRIM33, TRIM54, TRMT61A, TSC22D2, TSLIG3B, TUBB4B, TUBE1, TXNRD1, UBE2G2, UBE2H, UBE2S, UBE2T,
UBE2Z, UMPS, UNC119, UQCR11, USP1, UTP14A, VEZT, VKORC1L1, VPS16, VPS39, VPS52, VPS54, VTI1B, WDR48, WDR73, WWTR1, XRCC2, YEATS2, YIPF3, ZBTB39, ZC3H3, ZEB1, ZFP36L1, ZNF217, ZNF236,
ZNF273, ZNF468, ZNF593, ZNF705B, ZNHIT1, ZNRD2, ZRANB2, ZZZ3
